alpha-sialidase activity
Mus musculus, miEAA, miRPathDB GO Molecular function mature

microRNAs (1):
mmu-miR-133b-3p
